# hydrogen peroxide metabolic process

Organism: Homo sapiens
Source: Gene Ontology annotations
Aspect: biological process
Evidence codes: IDA direct assay; IEA electronic annotation

The chemical reactions and pathways involving hydrogen peroxide (H2O2), a potentially harmful byproduct of aerobic cellular respiration which can cause damage to DNA.

Genes annotated directly (3):
- NOX1 (NADPH oxidase 1): involved in, IDA PMID:11331784
- SOD2 (superoxide dismutase 2): involved in, IEA
- PARK7 (Parkinsonism associated deglycase): involved in, IDA PMID:24567322

Further genes annotated to more specific terms (24):
- ACOX1 (acyl-CoA oxidase 1)
- APOA4 (apolipoprotein A4)
- CAT (catalase)
- CYBA (cytochrome b-245 alpha chain)
- DUOX1 (dual oxidase 1)
- DUOX2 (dual oxidase 2)
- DUOXA1 (dual oxidase maturation factor 1)
- DUOXA2 (dual oxidase maturation factor 2)
- GPX1 (glutathione peroxidase 1)
- GPX3 (glutathione peroxidase 3)
- HBA1 (hemoglobin subunit alpha 1)
- HBB (hemoglobin subunit beta)
- MAOB (monoamine oxidase B)
- MPO (myeloperoxidase)
- PRDX1 (peroxiredoxin 1)
- PRDX2 (peroxiredoxin 2)
- PRDX3 (peroxiredoxin 3)
- PRDX4 (peroxiredoxin 4)
- PRDX5 (peroxiredoxin 5)
- PRDX6 (peroxiredoxin 6)
- PXDN (peroxidasin)
- PXDNL (peroxidasin like)
- SOD1 (superoxide dismutase 1)
- TXN (thioredoxin)

Identifier: GO:0042743
Synonyms: H2O2 metabolic process; hydrogen peroxide metabolism
Parent terms: is a reactive oxygen species metabolic process
Child terms with annotated genes: hydrogen peroxide catabolic process (15); hydrogen peroxide biosynthetic process (9); detoxification of hydrogen peroxide (3)
